Organism: Homo sapiens
Source: GeneSigDB
Tissue: Lymphoma
Study organism: Human
Platform: affy_HuGeneFL
Source paper: PMID 12594241, Table51

Genes (25):
- ICAM3 (intercellular adhesion molecule 3)
- RGS3 (regulator of G protein signaling 3)
- IRF8 (interferon regulatory factor 8)
- CLU (clusterin)
- IER2 (immediate early response 2)
- BATF (basic leucine zipper ATF-like transcription factor)
- IRF4 (interferon regulatory factor 4)
- NOTCH3 (notch receptor 3)
- IGHM (immunoglobulin heavy constant mu)
- NUCB1 (nucleobindin 1)
- TCL1A (TCL1 family AKT coactivator A)
- ABL2 (ABL proto-oncogene 2, non-receptor tyrosine kinase)
- NEK2 (NIMA related kinase 2)
- CD22 (CD22 molecule)
- BIK (BCL2 interacting killer)
- IGFBP3 (insulin like growth factor binding protein 3)
- ITPKB (inositol-trisphosphate 3-kinase B)
- TXNIP (thioredoxin interacting protein)
- HNF1A (HNF1 homeobox A)
- CD27 (CD27 molecule)
- HOXA1 (homeobox A1)
- CR2 (complement C3d receptor 2)
- PRCC (proline rich mitotic checkpoint control factor)
- CDC20 (cell division cycle 20)
- PDCD1 (programmed cell death 1)

Signature: Lymphoma_deVos03_25genes
Table 5. Genes with QRT-PCR confirmed differential expression in matched samples of transformed B-cell lymphomas before and after transformation to a high-grade NHL A total of seven matched samples of transformed B-cell lymphomas before and after transformation to a high-grade NHL was available. Six cases were FL and one a marginal zone lymphoma that transformed to a high-grade NHL. Five matched sample pairs had enough RNA available for gene expression profiling  but all seven sample pairs were used for validation studies using quantitative RT-PCR. Shown are all confirmed genes that were selected according to strict criteria (see Table 2)  as well as earlier confirmed genes that were selected according to lesser restrictions but nevertheless confirmed per RT-PCR. These genes are ABL2 (ARG)  NEK2  HOXA1  and TPRC (PRCC)  and PDCD1. In addition  the mean fold change comparing five unrelated FL with 5 DLBCL is shown. Genes with uniform changes resulting in a significance of p   0.05 are indicated by asterisk. GB  GenBank accession number.
